Disease: Fahr's syndrome (disorder)
Species: Homo sapiens
Database: DisGeNET, curated associations
UMLS: C0393590
Class: Disease or Syndrome

Associated genes (5):
- SLC20A2 (solute carrier family 20 member 2): score 0.73; GENOMICS_ENGLAND, ORPHANET; 2 papers
- PDGFRB (platelet derived growth factor receptor beta): score 0.71; GENOMICS_ENGLAND, ORPHANET; 3 papers
- PDGFB (platelet derived growth factor subunit B): score 0.50; GENOMICS_ENGLAND, ORPHANET; 3 papers
- XPR1 (xenotropic and polytropic retrovirus receptor 1): score 0.30; ORPHANET; 1 papers
- MYORG (myogenesis regulating glycosidase): score 0.30; ORPHANET; 1 papers
